# ZNF474 (zinc finger protein 474)

Organism: Homo sapiens
Source: ChEA3 tissue library, cervix
Content: genes co-expressed with the factor in samples of this tissue

Co-expressed genes (300):
RTL9, SYT1, CCIN, SNAI2, MAP4K4, LCA5, SUGCT, ZNF625-ZNF20, TRPC1, TRAM1L1, ELOVL4, PCDHGA7, ZSCAN23, SLC26A7, DNAJB5, ZMYND11, PKIA, CGGBP1, ADH5, DZIP1, ZNF879, SOX30, SRPX, AIDA, RAG1,
SGCB, AMIGO2, RAP2A, SLFN5, ZBTB38, TPT1, RGS7, SPIN1, RAB7A, RP1-317E23.6, EVC2, TWSG1, LRRCC1, DNAL4, ESM1, ZNF726, KCTD8, RAD51AP2, CYYR1, CDH20, SNX7, DSTN, COPS8, RP11-201K10.3, NT5E,
PHEX, SNPH, DKK3, CNTNAP3P5, TPT1P4, BBS7, RAD21L1, ZNF730, SEC24D, B3GALNT1, PCDHGB5, C8orf88, ACVR1C, SLC66A1LP, SH3BGR, RBM46, CORO1C, PCDHB6, UBAP1, RADX, SMARCA5, PREP, TFPI2, MAGEE1, ADD1,
THSD7B, IFIT5, ZNF354C, ZNF606, UBE2E3, CYP2J2, IL13RA2, VEGFC, SH3RF1, ANTXR2, NTM, TBX18, BTC, PCNPP3, CCDC8, CAMK2N1, RPL29P19, TMX4, CMPK1, PI4K2B, SERPINA6, HS3ST3A1, ELK3, IL17D, ZNF658B,
C18orf54, GOLGA5, SLC35D2, EDNRA, UBE2R2, SCOC, MAP10, CLTRN, ZNF204P, TTLL11, ZNF491, ZNF214, RP11-16E18.1, NPY1R, HERC3, GPR150, ZNF436, PTPRA, WWTR1, RCBTB1, PCDHB10, PRKG2, ZFP28, TPM4, PCDHGA2,
NR1H4, EHD3, HDAC2, GPR176, HEBP2, RPL23P11, SGCE, NHLRC1, SEPTIN2, PCDHGC5, GPR161, PCDHA11, PCNP, KAT14, YWHAQ, RPL7AP28, ENOPH1, STEAP1, STMN1, FAM3C, PALM2AKAP2, ENOX2, RP4-539M6.19, ARL6, ANKRD50,
IL20RA, GPR19, UBE2H, KATNAL1, SDC4, ZNF134, KLHL4, IFT52, TAF7L, ZNF560, ADAM9, COG6, DCTD, DKK1, SMIM43, NEDD1, WIF1, CCNI, UBQLNL, PCDHAC1, CCDC184, KPNA3, PCDHGC3, PPP2CB, RBM11,
RP11-341B24.3, WDFY1, GALNT5, MAP7D1, RAB14, AC079776.4, CYP24A1, CYP39A1, MSANTD3, INSYN2B, TDGP1, CYGB, ASNSD1, CFH, AVEN, BEX2, PEA15, YME1L1, PCDHGB3, MATN3, ZNF670, GMNC, GBP7, BMPR2, RAB23,
MMP14, NECAB1, VAMP3, ZNF287, RGS20, RASL11B, ALKBH8, KCTD10, OSBPL8, C19orf18, STAT1, RP11-137N23.1, CNN2P1, RP11-163O19.8, HPF1, OXCT2P1, UBE2F, SEC23A, OR1L8, CDK15, MCC, STK24P1, SPMAP2L, RP11-111F5.2, RET,
XIRP2, EIF4A2P1, MIMS2, AC098828.3, ZC4H2, EVA1A, PCDHGA11, FAM3C2P, LHFPL6, AC004556.1, BFSP1, LPAR1, CPNE4, AK3, INKA1, CTBP2P7, FBXL21P, ARCN1, CTD-2623N2.3, TCF7L1, SLC27A6, BEX1, HTR1F, ZNF878, AP3S1,
NUDT11, RPSAP52, NAA20, CDC20P1, RP11-478C6.6, CKAP4, HDLBP, FAM114A1, TMBIM1, MSANTD3-TMEFF1, KIF3C, MTND1P8, CPOX, TRAPPC6B, CMC4, JHY, NOL4, IFI16, ALB, SH2D5, EFNB2, SCARB2, SHC1, RTN4, DESI2,
TAX1BP3, PARP4P2, AADAT, C12orf75, MBOAT2, MSMB, MARCHF5, FGF5, DENR, ACTG1P11, ACTG1P2, INMT-MINDY4, CBX1, DCBLD1, AL031664.1, UBE2J1, POLR3GL, TNFSF4, ZNF518B, CAP1, INHBA, ITGB1BP1, NET1, PLAA, MTMR6
